Organism: Rattus norvegicus
Source: Rat Genome Database disease ontology annotations
Evidence codes: ISO sequence orthology

Genes annotated directly (1):
- Tmem138 (transmembrane protein 138): ISO from OMIM; ISO from ClinVar PMID:16199547

Disease: Joubert Syndrome 16
A Joubert syndrome characterized by molar tooth sign on brain imaging, oculomotor apraxia, variable coloboma, and rare kidney involvement that has material basis in homozygous mutation in the TMEM138 gene on chromosome 11q.
Identifier: DOID:0110985
Synonyms: JBTS16; TMEM138-RELATED CONDITION
Parent terms: is a Joubert syndrome
